L-cystine L-cysteine-lyase (deaminating) (GO:0044540)
Homo sapiens, miEAA, GO Annotations indirect mature

microRNAs (17):
hsa-miR-192-5p, hsa-miR-548s, hsa-miR-4433a-3p, hsa-miR-4684-5p, hsa-miR-335-5p, hsa-miR-6771-3p, hsa-miR-942-3p, hsa-miR-26b-5p, hsa-miR-215-5p, hsa-miR-548as-3p, hsa-miR-6849-3p, hsa-miR-3190-5p, hsa-miR-3675-3p, hsa-miR-4470, hsa-miR-3926, hsa-miR-4768-3p, hsa-miR-4786-5p
